endocrine cell
Danio rerio, ZFIN single-gene phenotypes, by affected structure or process

A cell of an endocrine gland, ductless glands that secrete substances which are released directly into the circulation and which influence metabolism and other body functions.

Identifier: ZFA:0009096
Synonyms: endocrine cells
Parent terms: is a cell; part of endocrine system
Child terms with annotated genes: enteroendocrine cell (9); neuroendocrine cell (3); peptide hormone secreting cell (70); steroid hormone secreting cell (9); thyroid hormone secreting cell (1); biogenic amine secreting cell (4); pinealocyte (1)
Aspect: zebrafish anatomy

Genes whose perturbation gives this phenotype (3):
- fgf10a (fibroblast growth factor 10a): (mislocalised) fgf10a<tbvbo/tbvbo> ZDB-PUB-070212-11
- hdac1 (histone deacetylase 1): (mislocalised) hdac1<s436/s436> ZDB-PUB-080825-31
- smo (smoothened, frizzled class receptor): (decreased amount) smo<b641/b641> (AB) ZDB-PUB-010905-3

Further genes annotated to more specific terms (91):
dnase2, hnf4a, ascl1b, glis3, abcc8, six1b, kcnj11, myt1b, wnt2, otpb, bsx, ankrd55, ctrb.1, gckr, cdkal1, gck, septin15, dachb, pax6b, socs4, cdx1b, sox4b, srebf1, alms1, gli2b,
prss59.1, thada, acvr1l, gli2a, hhex, tcf7l2, rbm46, ltv1, gsdf, pparg, ildr2b, ins, gba1, bbs4, cacna1c, cdipt, vip, chrd, zgc:153115, hnf1ba, pdx1, fitm2, amh, nr4a1, klhl42,
atp13a2, zranb3, gcgrb, cdx4, notch2, wfs1b, arxa, crb2b, cyp11a1.2, hrh3, pax4, bmpr2b, ide, nog2, sox3, gli1, nkx6-1, adamts9, prmt5, greb1, bbs1, tnnt2a, lsr, sycp1, gcgra,
sim1a, eya1, tm4sf4, unm_m1187, hnf1a, c2cd4a, lama1, neurod1, slc30a8, bhmt, prop1, camk1da, zfand3, mnx1, fhl1b, pepd
